Organism: Bos taurus
Source: Gene Ontology annotations
Aspect: molecular function
Evidence codes: IBA biological aspect of ancestor; IEA electronic annotation

Genes annotated directly (1):
- URAD: enables, IEA; IBA

GO term: 2-oxo-4-hydroxy-4-carboxy-5-ureidoimidazoline decarboxylase activity
Catalysis of the reaction: 5-hydroxy-2-oxo-4-ureido-2,5-dihydro-1H imidazole-5-carboxylate + H+ = S-allantoin + CO2.
Identifier: GO:0051997
Synonyms: 4-(carbamoylamino)-5-hydroxy-2-oxo-2,5-dihydro-1H-imidazole-5-carboxylate decarboxylase activity; OHCU decarboxylase activity
Parent terms: is a carboxy-lyase activity
